GDM1
Homo sapiens, Harmonizome dataset CCLE Cell Line Gene Mutation Profiles

disease: monoblast; myelomonoblastic leukemia (Cell Line Ontology, CLO_0003467)

Set type: cell line
Association: gene-cell line associations by mutation of gene in cell line
Measurement: gene mutation by hybrid capture sequencing

Genes (84):
- AAK1 (AP2 associated kinase 1)
- ABCA3 (ATP binding cassette subfamily A member 3)
- ADAM17 (ADAM metallopeptidase domain 17)
- ADAM28 (ADAM metallopeptidase domain 28)
- ADAM29 (ADAM metallopeptidase domain 29)
- ADGRG4 (adhesion G protein-coupled receptor G4)
- AKAP12 (A-kinase anchoring protein 12)
- AKAP9 (A-kinase anchoring protein 9)
- AKT2 (AKT serine/threonine kinase 2)
- ALPK1 (alpha kinase 1)
- ARNT (aryl hydrocarbon receptor nuclear translocator)
- AXIN2 (axin 2)
- BAX (BCL2 associated X, apoptosis regulator)
- BCR (BCR activator of RhoGEF and GTPase)
- CACNB2 (calcium voltage-gated channel auxiliary subunit beta 2)
- CBL (Cbl proto-oncogene)
- CEBPA (CCAAT enhancer binding protein alpha)
- CEP43 (centrosomal protein 43)
- CHD1 (chromodomain helicase DNA binding protein 1)
- CLTCL1 (clathrin heavy chain like 1)
- CSF1R (colony stimulating factor 1 receptor)
- DDR2 (discoidin domain receptor tyrosine kinase 2)
- DIP2C (DIP2 acetate--CoA ligase C (putative))
- DNAH8 (dynein axonemal heavy chain 8)
- EIF4E (eukaryotic translation initiation factor 4E)
- EP300 (EP300 lysine acetyltransferase)
- EPHA6 (EPH receptor A6)
- ERG (ETS transcription factor ERG)
- ERN2 (endoplasmic reticulum to nucleus signaling 2)
- ETV1 (ETS variant transcription factor 1)
- FANCI (FA complementation group I)
- FLI1 (Fli-1 proto-oncogene, ETS transcription factor)
- FN1 (fibronectin 1)
- GOLGA5 (golgin A5)
- GRIA3 (glutamate ionotropic receptor AMPA type subunit 3)
- HIF1A (hypoxia inducible factor 1 subunit alpha)
- HNF1A (HNF1 homeobox A)
- IL6ST (interleukin 6 cytokine family signal transducer)
- ILK (integrin linked kinase)
- INHBA (inhibin subunit beta A)
- ITPR2 (inositol 1,4,5-trisphosphate receptor type 2)
- JAG2 (jagged canonical Notch ligand 2)
- KLK7 (kallikrein related peptidase 7)
- MAML1 (mastermind like transcriptional coactivator 1)
- MAML3 (mastermind like transcriptional coactivator 3)
- MAP3K1 (mitogen-activated protein kinase kinase kinase 1)
- MAP3K14 (mitogen-activated protein kinase kinase kinase 14)
- MAPK14 (mitogen-activated protein kinase 14)
- MECOM (MDS1 and EVI1 complex locus)
- MGA (MAX dimerization protein MGA)
- MYLK (myosin light chain kinase)
- NCAM1 (neural cell adhesion molecule 1)
- NCOA4 (nuclear receptor coactivator 4)
- NFIA (nuclear factor I A)
- NFKB1 (nuclear factor kappa B subunit 1)
- NIM1K (NIM1 serine/threonine protein kinase)
- NR1H2 (nuclear receptor subfamily 1 group H member 2)
- NUP214 (nucleoporin 214)
- PAX3 (paired box 3)
- PGR (progesterone receptor)
- PHIP (PHIP subunit of CUL4-Ring ligase complex)
- PRKCA (protein kinase C alpha)
- PRKCE (protein kinase C epsilon)
- PRKD1 (protein kinase D1)
- PRKD3 (protein kinase D3)
- PRKDC (protein kinase, DNA-activated, catalytic subunit)
- PSMA4 (proteasome 20S subunit alpha 4)
- RBPJ (recombination signal binding protein for immunoglobulin kappa J region)
- RGS22 (regulator of G protein signaling 22)
- RPS6KA6 (ribosomal protein S6 kinase A6)
- RPS6KL1 (ribosomal protein S6 kinase like 1)
- RPTOR (regulatory associated protein of MTOR complex 1)
- SOX2 (SRY-box transcription factor 2)
- STK31 (serine/threonine kinase 31)
- STK40 (serine/threonine kinase 40)
- TCEA1 (transcription elongation factor A1)
- TEC (tec protein tyrosine kinase)
- TGFB2 (transforming growth factor beta 2)
- TLK1 (tousled like kinase 1)
- TMEM123 (transmembrane protein 123)
- TP63 (tumor protein p63)
- TRIM33 (tripartite motif containing 33)
- VEGFC (vascular endothelial growth factor C)
- VEGFD (vascular endothelial growth factor D)
